Kinase: EPHA1 (EPH receptor A1)
Species: Homo sapiens
Database: KEA3, STRING.bind library
Content: physical partners from STRING

Interacting proteins (33):
- A1BG-AS1 (A1BG antisense RNA 1)
- ADAM10 (ADAM metallopeptidase domain 10)
- BIRC6 (baculoviral IAP repeat containing 6)
- CASK (calcium/calmodulin dependent serine protein kinase)
- DLG5 (discs large MAGUK scaffold protein 5)
- EFNA1 (ephrin A1)
- EFNA2 (ephrin A2)
- EFNA3 (ephrin A3)
- EFNA4 (ephrin A4)
- EFNA5 (ephrin A5)
- EFNB1 (ephrin B1)
- EFNB2 (ephrin B2)
- EFNB3 (ephrin B3)
- EPHA2 (EPH receptor A2)
- EPHA3 (EPH receptor A3)
- EPHA4 (EPH receptor A4)
- EPHB1 (EPH receptor B1)
- EPHB2 (EPH receptor B2)
- EPHB3 (EPH receptor B3)
- GRAP (GRB2 related adaptor protein)
- GRAP2 (GRB2 related adaptor protein 2)
- GRAPL (GRB2 related adaptor protein like)
- GRB2 (growth factor receptor bound protein 2)
- GRID2IP (Grid2 interacting protein)
- IGDCC3 (immunoglobulin superfamily DCC subclass member 3)
- ILK (integrin linked kinase)
- LNX1 (ligand of numb-protein X 1)
- MAGI3 (membrane associated guanylate kinase, WW and PDZ domain containing 3)
- NGEF (neuronal guanine nucleotide exchange factor)
- PATJ (PATJ crumbs cell polarity complex component)
- PDZD2 (PDZ domain containing 2)
- PTEN (phosphatase and tensin homolog)
- SGK3 (serum/glucocorticoid regulated kinase family member 3)
